Organism: Homo sapiens
Source: MSigDB 2026.2.Hs, GO biological process

Members (5):
ALOX5, EPHA4, MIR92A1, EFNB2, TNF

Gene set: GOBP_POSITIVE_REGULATION_OF_LEUKOCYTE_ADHESION_TO_ARTERIAL_ENDOTHELIAL_CELL
positive regulation of leukocyte adhesion to arterial endothelial cell
Exact source: GO:1904999
